PC(18:3(6Z,9Z,12Z)/18:4(6Z,9Z,12Z,15Z))
Homo sapiens, Harmonizome dataset HMDB Metabolites of Enzymes

Link: http://www.hmdb.ca/metabolites/HMDB08174
Set type: metabolite
Association: protein-metabolite associations by manual literature curation
Measurement: association by literature curation

Genes (77):
- ABCB4 (ATP binding cassette subfamily B member 4)
- APOA5 (apolipoprotein A5)
- ARFGAP1 (ARF GTPase activating protein 1)
- ATP10A (ATPase phospholipid transporting 10A (putative))
- ATP10B (ATPase phospholipid transporting 10B (putative))
- ATP10D (ATPase phospholipid transporting 10D (putative))
- ATP11A (ATPase phospholipid transporting 11A)
- ATP11B (ATPase phospholipid transporting 11B (putative))
- ATP11C (ATPase phospholipid transporting 11C (ATP11C blood group))
- ATP8A1 (ATPase phospholipid transporting 8A1)
- ATP8A2 (ATPase phospholipid transporting 8A2)
- ATP8B1 (ATPase phospholipid transporting 8B1)
- ATP8B2 (ATPase phospholipid transporting 8B2)
- ATP8B3 (ATPase phospholipid transporting 8B3)
- ATP8B4 (ATPase phospholipid transporting 8B4 (putative))
- ATP9A (ATPase phospholipid transporting 9A)
- BDH1 (3-hydroxybutyrate dehydrogenase 1)
- CEPT1 (choline/ethanolamine phosphotransferase 1)
- CHKA (choline kinase alpha)
- CHPT1 (choline phosphotransferase 1)
- CLC (Charcot-Leyden crystal galectin)
- LCAT (lecithin-cholesterol acyltransferase)
- LPCAT1 (lysophosphatidylcholine acyltransferase 1)
- LPCAT2 (lysophosphatidylcholine acyltransferase 2)
- LPCAT3 (lysophosphatidylcholine acyltransferase 3)
- LRAT (lecithin retinol acyltransferase)
- LYPLA1 (lysophospholipase 1)
- LYPLA2 (lysophospholipase 2)
- MOGAT2 (monoacylglycerol O-acyltransferase 2)
- PCTP (phosphatidylcholine transfer protein)
- PCYT1A (phosphate cytidylyltransferase 1A, choline)
- PCYT1B (phosphate cytidylyltransferase 1B, choline)
- PEBP1 (phosphatidylethanolamine binding protein 1)
- PEBP4 (phosphatidylethanolamine binding protein 4)
- PEMT (phosphatidylethanolamine N-methyltransferase)
- PITPNA (phosphatidylinositol transfer protein alpha)
- PITPNB (phosphatidylinositol transfer protein beta)
- PITPNM1 (phosphatidylinositol transfer protein membrane associated 1)
- PITPNM2 (phosphatidylinositol transfer protein membrane associated 2)
- PITPNM3 (PITPNM family member 3)
- PLA2G10 (phospholipase A2 group X)
- PLA2G12A (phospholipase A2 group XIIA)
- PLA2G12B (phospholipase A2 group XIIB)
- PLA2G15 (phospholipase A2 group XV)
- PLA2G1B (phospholipase A2 group IB)
- PLA2G2A (phospholipase A2 group IIA)
- PLA2G2C (phospholipase A2 group IIC)
- PLA2G2D (phospholipase A2 group IID)
- PLA2G2E (phospholipase A2 group IIE)
- PLA2G2F (phospholipase A2 group IIF)
- PLA2G3 (phospholipase A2 group III)
- PLA2G4A (phospholipase A2 group IVA)
- PLA2G4B (phospholipase A2 group IVB)
- PLA2G4C (phospholipase A2 group IVC)
- PLA2G4D (phospholipase A2 group IVD)
- PLA2G4E (phospholipase A2 group IVE)
- PLA2G4F (phospholipase A2 group IVF)
- PLA2G5 (phospholipase A2 group V)
- PLA2G6 (phospholipase A2 group VI)
- PLB1 (phospholipase B1)
- PLCD3 (phospholipase C delta 3)
- PLD1 (phospholipase D1)
- PLD2 (phospholipase D2)
- PLD3 (phospholipase D family member 3)
- PLD4 (phospholipase D family member 4)
- PLD6 (phospholipase D family member 6)
- PLSCR1 (phospholipid scramblase 1)
- PLSCR2 (phospholipid scramblase 2)
- PLSCR3 (phospholipid scramblase 3)
- PLSCR4 (phospholipid scramblase 4)
- PLSCR5 (phospholipid scramblase family member 5)
- PLTP (phospholipid transfer protein)
- PNPLA6 (patatin like domain 6, lysophospholipase)
- PTDSS1 (phosphatidylserine synthase 1)
- SCGB1A1 (secretoglobin family 1A member 1)
- SGMS1 (sphingomyelin synthase 1)
- SGMS2 (sphingomyelin synthase 2)
